# regulation of CoA-transferase activity

Organism: Homo sapiens
Source: Harmonizome dataset GO Biological Process Annotations 2023
Set type: biological process
Association: gene-biological process associations from curated gene annotations
Measurement: association by literature curation

Genes (8):
- APOE (apolipoprotein E)
- APOA4 (apolipoprotein A4)
- CHRNA7 (cholinergic receptor nicotinic alpha 7 subunit)
- TSPO (translocator protein)
- AGT (angiotensinogen)
- AGTR1 (angiotensin II receptor type 1)
- APOA2 (apolipoprotein A2)
- APOA1 (apolipoprotein A1)

Link: http://amigo.geneontology.org/amigo/term/GO_1905918
